Gene set: AIM4
Species: Saccharomyces cerevisiae
Database: YeastEnrichr library PPI Hubs BioGRID 2018
Set type: interaction partners of the named gene

Genes (160):
NVJ2, PWP1, SPT5, DHH1, PDC1, YGR130C, TIF4631, FKS1, RPS18A, LAM6, FUN12, RPG1, RPS31, HHF1, PFK2, MRPL13, SUI3, CDC33, NPL3, FBA1, PUF3, YME1, RSE1, SRV2, SUM1,
YAP1, TFG1, SMB1, CLF1, NUG1, TEF4, TPI1, FAS1, BFR2, URN1, ASK10, MUK1, CBF5, ATP2, LSP1, HER1, PGK1, ACC1, NTC20, DBP2, UBP3, IVY1, NOP58, TIM44, HIS4,
RPS9B, PAN1, RPL28, PRP19, RPL24A, TIF4632, LEA1, MNP1, OSH6, GPM1, HSH49, IDH2, TCB3, URA2, RPL5, SNT309, RPL24B, RPO21, ABF2, YMR315W, RVB1, GPP1, MAK5, BGL2, PDR5,
IMD4, PRP8, RPT3, LSG1, CYR1, ENO1, CCR4, ALB1, PSP2, TIF34, SSD1, LSM12, PRT1, YHR020W, SYP1, AIM4, SWI3, MOT3, REB1, RPS23A, SEC16, RVB2, RPS20, CEF1, CDC16,
SET3, SUP35, PRP46, SSE2, CLU1, RTT103, CKA1, PHB1, SNU114, ECM1, BRR2, NAB2, ADH1, EDC3, NUP116, ENO2, CDC48, PET9, PDR1, PIL1, APC1, SMD2, RPL30, TFG2, IMD3,
FAA4, GUS1, MLC1, SVL3, TRA1, DEF1, PRP45, VMA1, NUP60, SLM1, KRE2, HSC82, VMA2, RPL9B, PFK1, FAS2, CMK2, TPS2, BNI1, HSH155, HSP104, CUS1, RVS161, SAM1, RPT1,
PAT1, BCK1, BMH1, RPS8A, IMD2, GIS2, RPL40A, RGA2, NOP56, NEW1
